Silicosis
Homo sapiens, DisGeNET, all sources

UMLS: C0037116
Class: Disease or Syndrome

Score 0.3 or more (10):
- ARG1 (arginase 1)
- IL1B (interleukin 1 beta)
- CPM (carboxypeptidase M)
- NOS2 (nitric oxide synthase 2)
- CCL2 (C-C motif chemokine ligand 2)
- AHR (aryl hydrocarbon receptor)
- JUN (Jun proto-oncogene, AP-1 transcription factor subunit)
- PTEN (phosphatase and tensin homolog)
- TNF (tumor necrosis factor)
- PDZRN4 (PDZ domain containing ring finger 4)

Score 0.1 to 0.3 (11):
- IL1RN (interleukin 1 receptor antagonist)
- CD36 (CD36 molecule (CD36 blood group))
- EGR1 (early growth response 1)
- CHIA (chitinase acidic)
- CSF2 (colony stimulating factor 2)
- ELN (elastin)
- MMP13 (matrix metallopeptidase 13)
- PRKCB (protein kinase C beta)
- CCL7 (C-C motif chemokine ligand 7)
- ARPC2 (actin related protein 2/3 complex subunit 2)
- HNRNPA3 (heterogeneous nuclear ribonucleoprotein A3)

Score below 0.1, mostly text-mined (100):
TGFB1, FASLG, ACE, HECTD1, AKT1, FAS, BMP7, HLA-DRB1, IFNG, IL1A, IL10, IL12B, IL17A, SFTPD, MARCO, TNFRSF6B, ZC3H4, BBC3, ACE2, IL17F, NLRP3, MIR29B1, MIR29B2, AGT, AGTR1,
ANGPT1, APOA1, ARHGDIA, ATF3, ATM, C4A, C4B, CASP1, CASP3, CASP8, CD44, CENPB, CREB1, CRP, DSP, ESR1, FN1, GAS6, GSTP1, HGF, HLA-DPB1, HLA-DQB1, HMGB1, IGLV@, IL4,
IL6, CXCL8, CXCR2, CXCL10, KRAS, MBL2, MGMT, MMP1, MMP2, MT-CO2, MUC1, NFKB1, PPARG, PPP1CB, PRB1, PTGS2, REN, SDC2, SELL, SLC11A1, ZEB1, TEK, TIMP1, TLR4, TM7SF2,
TP53, SCGB1A1, WNT3, MSC, FAM13A, SIGMAR1, CPSF6, FSTL1, MMRN1, PPP1R13B, TLR9, ERRFI1, ZC3H12A, INTS4, BMS1P20, NPNT, MIR19A, MIR200C, PLF, MIR486-1, MIR542, MIR1224, C4B_2, IGLL5, MTCO2P12
